Organism: Homo sapiens
Source: Harmonizome dataset Klijn et al., Nat. Biotechnol., 2015 Cell Line Gene Expression Profiles
Set type: cell line
Association: gene-cell line associations by differential expression of gene across cell lines
Measurement: gene expression by RNA-seq

High expression (879):
SERPINE3, ARAF, FGF18, USP11, RAB11FIP2, LOC100268168, ZNF41, CCDC85C, BCAM, HS6ST1, DIS3L2, ZNF320, DHDDS, GPD2, REC8, ZNF578, APLP1, SMAD6, STAG3L2, RPUSD1, CDK16, ZNF701, NECTIN2, SAP25, HECTD3,
MYRF, WDR74, IFI6, SLC7A7, CHTF18, NDUFB11, TMEM151A, CACNA1G, PHACTR4, ITGAV, COL9A2, TTC9C, LAMA5, RIPOR3, LINC01560, ZNF611, RNF31, TAGLN, MRAS, PCED1A, TRUB1, RAB30-DT, THAP8, RBM10, KDM4D,
EPHA2, ZNF133, ICAM1, SPC24, ZNF702P, AGRN, CSKMT, ZNF132, ID1, GPN2, CELSR2, AGO3, NAB1, AMPD2, MST1, TMED1, POP4, MTOR, HSPG2, KCNQ1OT1, SLC2A6, YIPF2, LPP-AS2, ELK1, WDR62,
TRIM56, SUPT5H, MGC72080, GIPC1, NPHP3-AS1, ADPRS, USP40, ZNF808, CDK18, TUT1, ATG4B, LOC100506990, HELZ2, CCDC146, CACHD1, MYPOP, AIF1L, ZNF600, PARD3B, ZNF81, AJUBA, GNAI1, CARNS1, NAXE, LOC100287837,
PRKCSH, GBP1, NCDN, AMOTL2, SLC7A5P2, PLEKHG2, ZNF274, ASPHD1, TMEM88, FLNC, WNT2B, METTL3, OBSCN, SSC4D, RBM42, UXT-AS1, PAF1, STAG3L3, ZNF850, ZNF599, GANAB, PSMC4, ZNF302, IDH3B, PLEKHG4B,
LOC100379224, AFDN, SYNPO, HSPA2, DDRGK1, ZNF462, ZGPAT, EID2, TEDC1, LDLRAD2, CXADR, DNM3, DXO, SLC4A11, TRIM46, AHDC1, TMOD1, LRIG2, CLSPN, SULF2, CRLS1, ISG15, KLHDC10, COX7A1, UBA1,
FUBP1, IRF9, CCDC81, DMWD, TBCB, LOC100293044, SP110, EMC1, ARID1A, TRMT6, WLS, WTIP, AFAP1L2, FEN1, URI1, CAPNS1, ZNF300, COL18A1, LOC100506469, EML3, DNAJC11, ZNF137P, RAB17, ZC3HAV1L, CLDN15,
PYGM, TAF6L, JAG1, PIP5K1A, E2F1, CYP1B1, PDE6B, WHR1, PAX8, C19orf12, FHL3, IL15, A1BG-AS1, ZNF497, SNRPGP15, THBS3, KCTD1, PLEKHH2, INCENP, XPO6, ZNF565, NUAK2, TRIP12, LOC100291105, GDPD5,
ZNF585A, TIGD7, UXT, CALR, SKI, DDX27, ANKLE2, CCN1, SMPD4, KCTD12, LOC100507437, KAZN, LINC01816, RPRD1B, ZNF585B, COMMD1, CCNE1, SLC4A2, RBMS1, ITSN1, ZNF181, SLC25A18, USF2, C1orf198, PEF1,
ADRM1, NUAK1, TTYH1, MSLN, PNKD, MEGF6, ID3, CHFR, CDC25B, ZNF8, ARHGEF17, RBM38, PARP12, HAUS5, FLYWCH2, CDK6, HCFC1R1, FASTK, SFT2D2, CNN3, TOE1, MX1, ZNF213-AS1, SPSB1, AP5S1,
HNRNPUL2, ZNF875, ZNF571-AS1, STAT1, GRAMD1A, ADCY9, FER, STK25, RTEL1, ANKRD53, DDOST, ZNF182, FOXN3, OTULINL, ZNF28, SAMD4A, BCAR1, LOC283922, ZNF362, ALKBH6, ZNHIT6, FZD7, CLCN6, GARIN5A, SETD1A,
TM9SF4, PCSK7, MRPL55, TTC39C, KIF26B, P3H1, CAD, ATAD3B, KMT2B, LOC100507507, TSC2, OPA3, TOMM40, L1CAM, PLEKHM2, SLC4A9, GADD45A, MGME1, IGFALS, CRIP1, MOCS3, CDKN1C, PPP1R13B, PRCC, ABHD16B,
EPB41L4A, BOK, VPS16, TPI1P2, TMEM25, TTI1, CCN2, NACAD, MECOM, PTGS1, ZNF200, MSL3B, MAP4K5, GLS, HDLBP, TMEM139, ZFYVE26, SLC22A20P, ATP9A, ARPC5, ZNF780B, PEX10, RAPGEF3, ZNF837, ATAD3A,
TTF2, ZNF224, MSANTD4, QPRT, ACTN1, SLC25A24, SEPTIN2, DYRK1B, ZBTB46, DHCR24, SMARCAL1, TPM1, IFI27, UROD, MEST, NFKBID, IFRD1, PRKAG2, ZYX, IRF2BP1, LTB, MYH9, STK11IP, SLC25A13, NPR1,
ARID5B, LAMC1, TMEM147, CALD1, INPPL1, DEGS1, INO80B, CAMSAP2, ZC3HAV1, LRRC47, NRCAM, SMAD7, PILRB, SLC12A9, ERFE, CAPN10, DNAAF9, SLC39A10, TIAM2, DOCK4, NELFCD, ENO4, ARL8A, ZNF772, CDK5RAP1,
ARFGEF2, NPPA-AS1, EIF2B2, DMAP1, SHFL, M1AP, DUSP1, LOC100128979, RAD54L, EMILIN2, NINL, SNORD12B, DPH2, POTEF, SLC30A1, MINDY2, ZNF335, TRMT1, WARS2, TIMM29, EIF2AK2, SLFNL1, EIF4G3, GAPDHS, ZNF608,
PIEZO1, ISYNA1, LOC100289580, GCNT7, KIAA2013, MEPCE, POFUT1, ATP2B4, ZNF221, PSTK, CENPBD2P, DBIL5P, INE1, C1orf50, BTN2A1, SYDE2, CRIP2, PRMT6, RHPN2, TAF13, S1PR5, FBXL12, NEB, HIVEP1, FERMT2,
MED8, USP18, SDF4, PROSER3, MIR1915HG, ZNF732, C1orf122, MIIP, OAS3, SRGAP2B, THAP3, GPR137C, GNG5, ZNF512B, TPRG1L, ATP13A3, FOXN3-AS1, EFNB2, UXS1, RNF207, MIDN, HERC5, GALNS, ABLIM1, CTNNBL1,
CCNK, LZTS3, AGO1, SEC22B, LYPD1, FGFR3, UBE4B, CREBBP, MEIOB, ATP5IF1, SHTN1, TBL3, SIM2, SEC23A, PEX14, HJURP, MFN2, L3MBTL1, ZNF789, TMEM45A, SEMA3C, GEMIN8P4, TMEM223, MYH7B, CP,
IQCJ-SCHIP1, KTI12, C1QTNF12, GPATCH3, MYL9, RAD52, SETD3, MCM8, BLZF1, SCHIP1, RNF25, ASXL1, JMJD4, ELF4, KIF17, SLC35F5, CDC37, ASRGL1, GOLGA3, MTA1, SKIC2, ZNF324, ZSCAN20, ZNF816, LSM14B,
FRAS1, LOC100506870, PPP5C, ZNF160, BCL6B, SLC26A4, STK36, NDUFC2, SAP130, BMPR2, SDE2, DNAJC30, PHOX2A, SH3BP4, PACS2, UQCRFS1, MOV10, GPR156, LOC654342, UBE2M, MTCL2, SAMD11, CHD5, LOC100130093, FBXL18,
MTA2, ZNF83, TNFRSF13C, ZNF329, KCNMB3, WWC2, TIMM17A, FOXO6, TUBA8, HMOX2, ANKRD13C, GPR39, SAXO2, CATSPERE, LINC01023, TMEM201, GNL2, NFYC, GALE, CXXC5, QSOX1, ZBTB17, SNORD22, MEIS1, DDX24,
BTBD19, EXOSC10, B3GALT6, ZNF816-ZNF321P, CC2D1B, SMG5, UBR4, HDAC7, DNMT3A, SLC66A1, BEX3, PXMP4, ERCC6L2-AS1, CABYR, MGAT2, MUS81, CDR2L, NDUFB7, DAPK3, MIR1292, ZNF93, AEBP1, IFIT1, RPL26L1, RPN1,
TMEM205, SNORD28, HNRNPUL2-BSCL2, ELOA, METTL13, BTG3, CCDC17, ZBTB48, FIS1, ASH1L-AS1, TIMM8B, CCDC61, POLR3F, OPHN1, PIGU, TYK2, TBX19, HMGN3-AS1, SS18L1, SNORD30, WDR37, CEMIP2, LAMB2, ZNF618, MACROD2,
PDPR, IGFBP2, SMARCA4, SAMD4B, CSDE1, GAB2, CLASRP, EFNA1, LGALS3BP, MOAP1, RYR3, MOGS, BPNT1, SF3B1, PANK4, NDUFC2-KCTD14, TRMT61A, NOP56, MAPRE1, SEPTIN4, ZNF812P, DNAJC6, C6orf132, METRNL, ERCC2,
TM2D1, PODXL, TIMM50, MORC2-AS1, RBAKDN, ZNF888, CLPB, WASF1, LRRC42, PLAGL2, YY1, ZPR1, LOC100506325, ALS2, CSTF1, TRAPPC8, CCDC183-AS1, CNN2, CRIM1, SLX4IP, RPS6KL1, SCAND1, IGFBP3, WDR77, CPNE1,
ZNF446, PLTP, CENPT, DICER1, COL12A1, MFHAS1, DDX39A, NBEAL1, C1orf35, ING5, NUP35, NFKBIA, LOC100507053, LEMD2, BCAS2, SAFB2, TES, SLC5A4, QPCTL, POLR1A, ZNHIT1, CASTOR1, AKAP19, ITGB8, SEPTIN8,
CDKN2D, DPY19L3, SNX24, ENAH, PTPN21, SRRT, NOL9, HES1, FBXO42, SEC23B, PEA15, PPL, STON2, TRIM17, LOC730081, PANK2, LENG8, FBLIM1, TMEM243, TTLL7, ZNF529, PLOD3, PGP, CDK11B, GGCX,
MIR637, SIKE1, APBA3, NDST1, LRRC37A6P, E4F1, ASIP, CSRP1, A1BG, FUS, SSBP3, ZBTB40, DLX2, RNF32-DT, ACIN1, TINAGL1, THTPA, PPIC, ZNF827, ZNF146, ODAD3, DVL3, SYT11, FSTL3, RCOR1,
HIF1A, SCYL1, COL7A1, ZNF876P, CAPZB, NUDT14, TXK, RALY, BEND3P3, YTHDF1, EMID1, MIR4258, LOC642852, TOX4, USP48, TTLL4, TLE1, SNHG1, PREPL, CHMP2A, RRBP1, RELB, MYH10, FOXP4, ABCD4,
SYNJ2BP, B4GALT5, RGS5, RBM39, FLNA, ZSCAN25, PNPLA6, SZT2, ANAPC13, MTCH1, FBXO2, BSDC1, ZNF468, VASN, HDGF, SLC37A3, ZCCHC3, TGIF2, SPON1, CCDC142, STYX, CPEB4, PRICKLE1, LIN37, MSI1,
HPS5, NDUFB2-AS1, DNM2, GMPPB, PPP1R21, PARD6B, USP25, ZNF276, PPP4R3A, DCDC2B, COA7, KCNJ13, DUSP7, TTYH3, AIFM3, GTF2I, MAP3K6, ARFGAP1, DLGAP3, SPATA2, ZNF628, ZNF326, DFFA, AP4B1, CADM4,
NUCLEOLIN, PPP1CB, ZNF420, MORN1, FADS1, PDHB, CAMTA1, GATA2, RNF2, ELAPOR2, ZSCAN31, ID2, IGF2BP1, LOC100506504, SLIT2, EMC10, UCP2, KCTD21-AS1, PUSL1, NEDD9, LOC100131691, RND3, WIZ, TPK1, USE1,
FKBPL, LOC100505771, SPTBN5, LAMA2, ROMO1, CRY1, CTPS1, DDX49, SIN3B, LEPROT, SAMD15, MIR1181, PAWR, POLR2I, DNAJC10, C3, MTR, LOC100128164, MIB2, CEP85, RGL3, GJC2, SNORA44, VPS9D1, MIR4641,
DPH6-DT, ZIC2, ZNF205, HMGN3, AGFG2, GREB1L, NEXN-AS1, ATF6, SNORD27, PAPSS1, LOC100507634, SFXN2, NFYC-AS1, TRIM62, U2AF1L4, ARID4B, UBXN11, GRIP1, RIGI, MEX3A, PKP2, ZNF527, SORT1, SEMA3A, LYG1,
ERC1, PLSCR1, ZNF687, UNC5B

Low expression (701):
NDUFAF1 MPHOSPH8 C8orf76 DYNLL2 PSPC1 HAS3 ZHX1-C8orf76 SNUPN ANKRA2 INTS8 DHRSX CNOT6L POFUT3 TMEM70 MRPL13 MTERF3 LOC729162 DENND1B ENY2 RAD21 CARS1 METTL2A DEDD2 SESTD1 MIR4647
FBXO3 ZMYM2 RBBP7 PSMA1 PSMD8 ZNF623 NUDT2 PARP16 RNU7-1 MRPL42P5 MTFR1 MED30 MTCH2 PWWP2B PTPMT1 FOXD2-AS1 CSPP1 CAT ZNF696 APOBEC3B MOB2 EMC2 ZNF517 ZNF706 AP3B1
NDUFB9 ALOXE3 PPM1L ZBTB20 SNORA50A EIF1AX PITX1 RAD17 ATG13 BCLAF3 AMBRA1 WASHC5 PDE7A UTP23 BTF3 NSMCE2 SYAP1 TBCA UBE2L3 ZNF34 KIAA0930 VCPIP1 KBTBD4 APOO FBXO32
TBK1 ARHGEF10L EIF3H MTDH RNF139 PAG1 EIF3E TAOK3 TAB3 CILK1 ZNF252P LOC100507316 METTL15 PRPS2 RTN4RL2 EEF1AKMT2 RASL11A FOXD2 ZNF710 MED14 CD79A CAMKK1 RMDN1 SERPINF1 LOC100505549
LOC100507520 CHTF8 SIRT3 IFT27 CES3 ANTXR2 COQ2 ELP4 RAD23B VIRMA CCER2 C8orf33 GPBP1 GRIP2 ZNF7 SLC25A25-AS1 LRRC75A TRAPPC9 QNG1 RAB9A CALCOCO2 LMBR1L UBR5 GRB2 KIF27
TBC1D31 RAD21-AS1 CAPRIN1 LGALS4 PDCD7 ARMC1 GSK3A EIF3K LOC100288778 BTG1 UCN CENPH ASB13 SBF2-AS1 API5 SLC9A1 RMRP HPCAL1 NAE1 DHRS7 BCDIN3D-AS1 WDR38 PHYH ITPKC RRM2B
FAM91A1 SMARCD2 WWP1 MAF1 HVCN1 ACTR6 UBE2D1 LOC100130027 PPP2R3B INPP5K NSA2 TMEM121B IMMP1L SCAMP1 GID4 UQCRB RASSF5 APOBEC3D TMEM107 RPL30 ISCU AZIN1 SIGIRR SYNE3 TAF9
CXorf38 NSMCE1 SNORD67 CD99P1 MRPS27 ZNF487 SAP30L AMPD3 ANXA9 DRG1 KATNBL1 SOCS2 LRRC46 DTWD1 BCDIN3D EPOP LYSMD2 NAT10 PTCD2 LOC100507412 ZFAND1 TRAPPC2 KLHL42 FBXL20 DCST1
PHF20L1 TLR9 EIF2S3 ZBTB39 DDC SP2 MADD TALDO1 PIGA TSG101 CAMKK2 OSBPL5 DNAJC24 LIN7C CSK MVP MAD2L1BP ETV1 RPS19 SNX16 NOL3 DDB2 TCAF2 OCIAD1 LDAF1
ATPAF2 USP47 CA5BP1 MTMR6 CTR9 AMFR MISFA ZNF574 ZCCHC9 TMOD2 SATB1 NAP1L4 TTC16 ARPIN-AP3S2 APIP UPB1 XRCC4 TTC19 PLEKHF2 SMPDL3A ARL14EP NUDT4B FANK1 RIDA JAKMIP3
HIGD1B SLC35B2 TATDN1 ABI3BP LINC00482 AP3S2 LOC390937 BBC3 HNRNPF WNT10B DGAT1 ZFTRAF1 SULT1A1 UBE2W COX6C SUDS3 RNF185 RPL8 TOB1 CHRM4 ZBED1 CYRIB C11orf58 MIR9-3HG ATP6V1C1
ATP5PD NTAQ1 CCNP TSLIG3C RSL24D1 TSSK2 LPIN1 STIM1 DERL1 NUTM2A-AS1 WDR31 SNRK DUSP10 SLC4A1 MRPL58 AASDH TLCD3B DPYD SATB2 PELI3 FRAT1 FNDC8 NDUFS4 ALDH4A1 MLLT6
LNX1 AURKC CYP2R1 NDUFS3 SMAGP RTF1 BTD YPEL1 ZRSR2 MOCS2 CLTRN TMED2 MAN1A1 ENDOV LAPTM5 EMILIN1 KLHL10 PEX11A P2RX4 POC1B TRAF3IP2 LOC341056 SNORD118 MAP3K15 SPOP
RUNX1 DHX29 PITPNA-AS1 ZFP90 NUP160 OFD1 PHF11 EFR3A SNX30 SMG9 CYTH1 MDFIC LRRC28 VMO1 FDXR RB1CC1 MT-TQ TPST2 MT-TK GEMIN8 DDIT4 HPCA ANAPC11 TENT2 COQ10A
MCMDC2 HHAT SLC6A6 CCDC91 ATP8B5P FBXL6 SEC22C POLK EBAG9 SMG6 LDHA CRADD RETREG3 PTENP1 CCDC32 METTL16 RNF141 ITIH4 LOC389765 NKAP LOC286190 TCEANC GLOD4 GRINA PEBP1
KGD4 GFI1 ARFGAP2 ATG10 PSMD13 SULT1A2 TRPM4 RPS6KB1 DCST2 ARMC7 NBR1 SGPP1 UBE2K SOCS7 LOC100129484 LOC100507217 PITPNA SLC30A5 SCARF1 LYST CFAP58 DENND10 SLC31A2 PAIP2 GAS6-AS1
TVP23B GRAMD1B ALDH9A1 NDUFAF6 TRIM7 ETHE1 CSTPP1 TMEM91 CRTC3 SPTY2D1 MIR3651 PAX6 GLI4 SP6 UQCRBP1 ZNF318 MGC16275 GSTO1 ITGB7 TNFRSF10C TMEM41B MT-TW NINJ1 DPH6 DCAKD
ALDH3B2 TMEM268 COPRS EEIG2 MRPS35 RASD2 MTREX SNORA84 POLR2K DMAC2 HDDC3 APOBEC3F CA14 GUF1 MRPS18B VWA5A MUC6 GPD1 TSFM PPID ARHGEF6 AKAP17A WASHC3 CKAP5 UNC119
CALM3 SELENOM MRPS33 MDM2 GFM2 PKD1L3 FERMT3 YWHAZ IL27RA TCTN1 LACTB2 TMED10P1 SNHG6 ACSBG1 HSF1 GSDMA PPP1R16A PHF7 SLC43A1 RBIS EIF4B GNG10 TTC41P GP1BA AGGF1
ZNHIT3 PAFAH1B1 STARD3 PRR34 EFL1 ARHGAP1 MT-TD MANEAL MAP2K5 RRM1 MRPS10 KNDC1 IL17RC SMIM15 LINC01588 PSME3IP1 TAF15 SLC44A1 AP2A2 STK24 KIF9 SLC1A4 PITPNM2 PRDM12 TANGO6
SURF1 SAAL1 CCDC34 UBLCP1 PDP2 COPS5 CDKN1A CYSRT1 MRPL10 HARBI1 TIMM10B TMEM62 HFE TMEM256 MAPK1 ABHD5 AKR1C3 FNBP4 UBASH3B SMYD4 STEAP3 LOC100131373 NQO2 CYC1 RPGR
MIR4695 QSER1 RPL13P5 DENND4C TNK2 SERGEF CIAO2A NACA NACA2 AVIL FCMR MT-TG F12 HNF1A HSP90AA4P LRRN4CL TMEM54 SIRT1 RPS6KA3 SBNO1 ACOT2 MYH11 MCF2L2 B3GNT5 CCNE2
ACOT1 RPL7A CDH4 NSRP1 KLHL25 ADCY7 AKAP10 MCTS2 ETFB PTDSS1 MIF4GD UBAC1 DDX3X ZNF740 RHOT1 SNX11 CCDC88B PLIN4 PTGES3 LOC100132352 ACP7 PRDM4 ARRDC2 LINS1 NCOR1
ABHD15 AOX2P MIER3 ZNF143 FLT3LG C1QBP ETFRF1 ZHX1 LRRC37BP1 NUP50 RPL26 RPS24 USP9X CHCHD1 WDR48 CMBL GLTP SLC37A1 SPAG9 STK3 FRA10AC1 ATP1A3 VDAC3 KLF4 RAD54B
IPO7 MRPS28 IFFO2 QRICH2 EXOSC5 RBM3 FBXO41 COMMD5 PDCD6IP PSPH PUF60 LIN54 SHMT2 TMEM145 AFG2B AMZ2P1 KPNA1 KDM2B ZNF852 STK17B DOCK10 SAT2 GGACT PRMT3 ALDH3A2
SULT2B1 HEXB RSAD1 ZNF385A REEP6 PRR34-AS1 UBE2G1 RP2 SEPTIN6 STX8 ZFX YEATS4 TMEM68 NR4A1 TXLNG ETFA DNMBP UBE2V2 ASB8 MAPRE3 PKLR HACL1 UST RPS27L MTMR14
METTL23 TOP1MT MT-TI ABCB10 SLC43A2 SFR1 PDHA1 KCNN1 LOC100129550 KCTD20 NAP1L1 LOC100507546 SYT12 DENND6A FAT1 SUCLG2 GLRX SNORD14B ITGB2 VPS36 ZC2HC1A NEDD1 HSDL2 SLC29A3 HOXC6
TIGD3 LOC100508408 CDPF1 NDUFAF2 SLC39A5 SHKBP1 ZNF16 ZDHHC1 PCSK6 BMS1P20 SETX ACSF2 USP22 ABR ANAPC16 ARL17A NT5M HRAS ZNF707 ADCK5 PDS5A FUNDC1 RHEBL1 AGBL2 TMEM40
MLLT3

Gene list: COV318
cell line derived from ovary (Cancer Cell Line Encyclopedia)
